Organism: Homo sapiens
Source: ChEA3 tissue library, cervix
Content: genes co-expressed with the factor in samples of this tissue

Co-expressed genes (300):
RP11-347H15.6, RP11-638O6.1, FAM90A22, PRAMEF2, BPIFB3, MEAF6P1, RP11-379I19.2, RP11-684B2.5, DSTNP5, CIBAR1P1, CCNQP2, MTATP6P14, SOD1P2, DUX4L35, RP11-51C14.1, RP11-305F5.2, ABHD17AP5, NANOGNBP1, RP5-1170D6.1, RP11-278L15.7, KRT126P, RP11-386M24.5, SUMO2P7, EI24P2, RP11-415D17.1,
NUS1P3, AP003385.2, C1DP3, AC009238.6, RP11-680E19.2, OR7E89P, RP11-288G3.4, BNIP3P8, SETP15, MRPL2P1, FAM90A5, RP11-497K15.1, RP11-7F18.1, CYP2A13, GGTLC3, FAM90A14, AF146191.1, IGHV1OR15-6, SPATA31A5, RP1-288M22.1, AC012493.1, BTF3P10, RP11-336N8.4, RPL12P40, DIRC1,
ZNF861P, RP11-369K17.2, SPATA31A1, OR5K2, RP11-384C12.1, NUS1P4, LACTBL1, HMGN2P21, RBM17P4, PIGUP1, FAM90A15, HMGN1P37, CLIC1P1, AP000445.1, PNMA3, CBX1P3, IMMP1LP2, IGKV1OR9-1, RARRES2P4, RP11-468H14.1, CST11, RPS17P14, LL0XNC01-116E7.5, ZNF705B, AC079248.1,
BUD13P1, CTAGE12P, DDX4, RPL31P40, RP5-862K6.4, OR7E154P, RP11-283C24.2, ARHGAP42P2, TFAP2D, MYF6, BAK1P2, KLF17P1, RP11-440D17.6, GS1-304P7.1, MTND5P9, RP11-301G21.1, LL0XNC01-116E7.1, NIFKP1, RP11-310E22.6, RP11-50I19.1, COX6CP4, RP11-299A16.1, RP11-934B9.3, RP11-195C7.3, C12orf42,
DDX18P6, ATP6V1G1P3, KPLCE, RPL7P54, PGAM1P10, RP13-75G22.1, HAUS1P2, RP11-322A17.1, AC004019.10, EIF1P5, PNMA6B, AC254560.1, PPIL1P1, RP11-72M10.8, HGFAC, LA16C-60G3.6, SIRPAP1, RP11-497H16.8, IL36B, FRMPD4, ALB, CTD-3107M8.2, NKX1-1, AC008069.2, RP11-440D17.5,
EIF3IP1, LA16C-13E4.3, RP11-329N22.2, PF4V1, RP5-1024G6.9, RP11-75A9.1, HNRNPA1P73, CDC42P6, NCAPD2P1, ZFYVE9P1, RP11-256G5.1, IQCJ, RP11-1029F8.1, TRIM43CP, AC092159.1, HGF, PRL, CYCSP25, RFX8, S1PR1, PENK, MYH7, RP11-109G23.1, TP53TG3E, RAD23BP1,
CAPN6, RP11-1180F24.1, ARL6IP1P3, TPT1P1, CCDC184, GLP1R, LINC00266-2P, GAS2, RP11-561C5.7, MTND1P27, RPS7P2, LGI2, RAB1C, GPR88, GOLGA8DP, PWWP3B, HMGN2P11, NKAIN2, SDHDP2, AC026369.1, IL1R1, SMIM43, BCL2L10, RP11-478C6.1, RP3-509I19.1,
EBF3, DIRAS3, IGFBP4, RP1-290I10.2, RP11-178D12.2, EDNRB, AC009237.10, ST6GALNAC5, WWTR1, GNG8, DDX11L5, SCPEP1, RP3-522P13.2, RAB23, PCDHA7, MASP1, RP11-3J11.1, TMEM196, SMPDL3A, FAM90A13, CLMP, TRPC4, PCDHGB5, WNT16, CXCL12,
CCDC71L, FGF7, RASL11B, ITM2B, CTSLP8, ACVR1C, RP11-475I24.1, ABCA8, SGCB, BNIP3P22, RP11-137N23.1, GPC6, GMCL2, ACTN4P1, RP11-14I17.1, MT1HL1, PDGFRA, FAM20A, CBX3P7, SNX6P1, SLC40A1, IL13RA2, AC006326.3, RP11-416L21.2, PCDHB3,
PRRX1, SYNDIG1, HAPLN1, ZNF804B, OLFML2B, PCDHGA3, YIPF7, MMP14, RAMP1, WT1, PCDHA3, RP11-517P14.7, GALNT15, TMX4, ANPEP, AC011242.5, CRHR1, CTD-2290P7.1, RBMXP4, AC016716.1, MAP3K5, HNRNPH1P2, GSC, PLAAT5, ENPP2,
KRT79, RP11-536P16.2, DLK1, ZNF491, SERINC1, TBC1D3E, RPSAP33, LPAR1, ZNF606, MDFIC, LRRC66, GOLGA8EP, PPP1R11P1, CCNG2, TMEM100, CTC-490E21.12, CNTN5, RP4-592A1.4, RP11-529A4.7, PLGLA, S1PR3, FAM131B, AFP, PAM, CNTN4,
WIPI1, RP11-734E19.1, SPATA31A3, C11orf87, EPYC, ADAMTS5, COLEC12, HS3ST3A1, C1R, RP11-116B13.1, MICU3, CD248, XPNPEP2, MESTP3, HSBP1P2, PTPRN, ISM2, MAGEH1, SST, COL1A2, LTBP1, WNT2, AC005077.5, RP11-72M10.4, SLC2A10

Transcription factor: FAM170A (family with sequence similarity 170 member A)
